# female reproductive system disease

Organism: Mus musculus
Source: Alliance of Genome Resources disease annotations
Further genes annotated only to more specific terms: 1080
Evidence codes: TAS traceable author statement

A reproductive system disease that impairs the ability to reproduce and is located in the uterus, vagina, cervix, ovaries or fallopian tubes.

Associated genes (1):
- Defb19 (defensin beta 19): implicated, TAS (Defb19<em1Cya>) PMID:36513070

Identifier: DOID:229
Synonyms: Female Genital Disease; Female Genital Diseases; Gynecologic Disease; Gynecologic Diseases
Parent terms: is a reproductive system disease; is a Female Urogenital Diseases
Child terms with annotated genes: preterm premature rupture of the membranes (3); vaginal disease (41); prolapse of female genital organ (84); amenorrhea (2); fallopian tube disease (3); vulvar disease (34); endometriosis (209); uterine disease (403); infertility (302); premenstrual tension (1); Adnexal Diseases (437); Sexually Transmitted Diseases (154); Female Genital Neoplasms (506)
